Cyclin-dependent kinase 8 (CDK8)
Therapeutic Target Database, clinical trial target

Gene: CDK8
Synonyms: Protein kinase K35; Mediator of RNA polymerase II transcription subunit CDK8; Mediator complex subunit CDK8; Cell division protein kinase 8
Class: Kinase
EC number: EC 2.7.11.22
Function: Mediator functions as a bridge to convey information from gene-specific regulatory proteins to the basal RNA polymerase II transcription machinery. Mediator is recruited to promoters by direct interactions with regulatory proteins and serves as a scaffold for the assembly of a functional preinitiation complex with RNA polymerase II and the general transcription factors. Phosphorylates the CTD (C-terminal domain) of the large subunit of RNA polymerase II (RNAp II), which may inhibit the formation of a transcription initiation complex. Phosphorylates CCNH leading to down-regulation of the TFIIH complex and transcriptional repression. Recruited through interaction with MAML1 to hyperphosphorylate the intracellular domain of NOTCH, leading to its degradation. Component of the Mediator complex, a coactivator involved in regulated gene transcription of nearly all RNA polymerase II-dependent genes.

Drugs by highest clinical status
Phase 1: SEL120
Patented: Macrocycle derivative 14 (inhibitor); Tricyclic benzimidazole derivative 1 (inhibitor)
Preclinical: CCT251545
Investigative: Oxindole 16 (compound 3) (inhibitor); Oxindole 94 (inhibitor)
